Organism: Drosophila melanogaster
Source: Gene Ontology annotations
Aspect: molecular function
Evidence codes: IBA biological aspect of ancestor; IEA electronic annotation; ISS sequence or structural similarity; NAS non-traceable author statement

Genes annotated directly (6):
- nenya (nenya): enables, IEA; IBA
- vilya (vilya): enables, IEA; IBA
- Topors (Topoisomerase I-interacting protein): enables, ISS
- narya (narya): enables, IEA; IBA
- Nup358 (Nucleoporin 358kD): enables, ISS; IBA
- HDAC4 (Histone deacetylase 4): enables, ISS

Genes annotated directly: enables, IEA (4):
cerv, CG42299, CG42300, qjt

Complexes and other annotated entities (2):
- SMC5-SMC6 SUMO ligase complex, qjt variant: enables, NAS PMID:23555814
- SMC5-SMC6 SUMO ligase complex, cerv variant: enables, NAS PMID:23555814

Further genes annotated to more specific terms (4):
- tna (tonalli)
- lwr (lesswright)
- Su(var)2-10 (Suppressor of variegation 2-10)
- sr (stripe)

GO term: SUMO transferase activity
Catalysis of the transfer of SUMO from one protein to another via the reaction X-SUMO + Y = Y-SUMO + X, where both X-SUMO and Y-SUMO are covalent linkages.
Identifier: GO:0019789
Parent terms: is a ubiquitin-like protein transferase activity
Child terms with annotated genes: SUMO conjugating enzyme activity (1); SUMO ligase activity (7)
